Organism: Homo sapiens
Source: miEAA, miRTarBase mature

microRNAs (1):
- hsa-let-7c-5p

microRNA set: LECT2
